resistance to chemicals: decreased (poacic acid)
Saccharomyces cerevisiae S288C, Saccharomyces Genome Database phenotype annotations

Parent terms: is a resistance to chemicals: decreased

Genes whose perturbation gives this phenotype (10):
- ACK1 (Ack1p): null, systematic mutation set PMID:25775513
- ALG6 (dolichyl-P-Glc:Man(9)GlcNAc(2)-PP-dolichol alpha-1,3-glucosyltransferase): null, systematic mutation set PMID:25775513
- BCK1 (mitogen-activated protein kinase kinase kinase BCK1): null, systematic mutation set PMID:25775513
- CWH43 (Cwh43p): null, systematic mutation set PMID:25775513
- ERG2 (C-8 sterol isomerase ERG2): null, systematic mutation set PMID:25775513
- FYV8 (Fyv8p): null, systematic mutation set PMID:25775513
- RGD1 (GTPase-activating protein RGD1): null, systematic mutation set PMID:25775513
- ROM2 (Rho family guanine nucleotide exchange factor ROM2): null, systematic mutation set PMID:25775513
- SDS3 (Sds3p): null, systematic mutation set PMID:25775513
- SNG1 (Sng1p): null, systematic mutation set PMID:25775513
